Organism: Bos taurus
Source: Gene Ontology annotations
Aspect: molecular function
Evidence codes: IBA biological aspect of ancestor; IEA electronic annotation

Genes annotated directly (2):
- TPH2: enables, IEA; IBA
- TPH1: enables, IEA

GO term: tryptophan 5-monooxygenase activity
Catalysis of the reaction: L-tryptophan + tetrahydrobiopterin + O2 = 5-hydroxy-L-tryptophan + 4-alpha-hydroxytetrahydrobiopterin + H2O.
Identifier: GO:0004510
Synonyms: L-tryptophan hydroxylase activity
Parent terms: is a oxidoreductase activity, acting on paired donors, with incorporation or reduction of molecular oxygen, reduced pteridine as one donor, and incorporation of one atom of oxygen
